# hs osteoblasts

Organism: Homo sapiens
Source: Enrichr library Enrichr Users Contributed Lists 2020
Set type: gene lists contributed by users
Resource: https://maayanlab.cloud/Enrichr

Genes (802):
PSMB11 IGFL2 OR6Y1 ITPR1 SNX27 GPR68 ALDH3A2 APH1A NR1H3 RUSC1 OR5H15 KRTAP4-11 PCDHA7 SYT15 TAS2R30 MRPL41 CAMP BTG4 NRN1L OR10X1 JMJD7-PLA2G4B OR11A1 RXFP4 STIM1 S100A3
ATOH7 OR8B2 PHLDA2 WFDC12 LELP1 ARL4D TAS2R46 KRTAP20-2 MARCKSL1 GPR42 ACR LIPT2 CD27 GP9 SERTAD4 TAS2R36 NANOS1 ADORA1 GADD45B OR6K3 OR2M3 OBSCN SLC5A10 TARS2 SLC16A7
TAS2R13 HBZ PSMB10 EPHA2 TAS2R43 IGFL3 FAM193B S100A6 ZNF830 LENG9 SERINC4 IER5 TAS2R33 MICAL1 DEFB128 IFNA7 SEBOX OR10AG1 KRTAP5-10 CBLN3 MRPL53 MYF6 SPRR2G OR52R1 CORT
OR14L1 USP24 PPP1R2 TRIM77 LGALS8 F2RL3 OR4C45 OR52I1 OR5H8 DIO3 GSK3A HEATR1 CMA1 CXCL2 OR8H2 KRTAP9-6 SLC25A21 DDI1 SPRR3 TRIM51 HBD PGA3 IFNK FAM89B VN1R17P
LYZL2 OR8G5 KRTAP9-9 OR4A8 HOXB5 BTG1 OR4K2 OR5AN1 ZBED6 HLTF PANK1 CDC20 IFNA14 MIR125B1 OR52J3 FOXC2 RBM34 RAB1B RPS27 HPDL ISG15 LCE1C MIR181A1 DUT DEFB4A
MAL EEF1G NDUFB3 MIR210 OR5D18 NKX6-2 CSH1 OR10J3 SERGEF KLHDC9 AFF3 OR4D11 NPHS2 PRAF2 WDR86 OR5M11 TIMCC MIR26A2 GH1 S100A8 KRTAP10-3 OR1E3 OR9G1 TJP1 UTF1
OLAH OR8B3 CLCA2 IFNA10 TRIM51G TEX12 OR2L3 IFITM5 MIR199A2 PPY OR2D2 OR10J5 ROPN1L UBL4B CXCR4 TBCB OR5A1 RAB11FIP3 ABHD4 OR4C12 IL6R ACTRT2 THAP11 CDK2AP2 IFI27
FOXI2 COX8C DUSP21 FLRT2 AGPAT3 OR10G9 PSMB8 TPP1 TACSTD2 KRTAP3-1 CLDN8 SCT TCEAL3 NOL3 EML3 KRTAP5-2 CLN8 KRTAP9-8 OR5H1 TUBB2B KRTAP19-6 GH2 OR6P1 GPR25 SPRR2A
CHCHD1 BGLAP HBE1 CALML5 RHOV IER3 LYSMD2 IFNA4 SLCO1A2 TRIM34 TRIM49D1 TAS2R10 SPRR2B DIO3OS RAB1C KRTAP10-6 GSTM1 SH2D5 MIR140 MRGPRX3 PSPN OR52W1 OR6C74 AFAP1 RPL36
MIR19B1 NPPA TLR9 CABP1 ANP32D MRFAP1L1 CAMK2N2 OR1E1 CAPZA3 OR5T1 SNORA64 OR5L1 EIF5A ATP1A1 IL17C MIR9-1 UBXN10 FCGR1A RMRP PRAP1 IFNA21 KCNH1 OR8I2 RFX5 NEUROG1
OR14A16 CAPN1 C2CD4A MIR196B CDK11A LBX2 PMCHL1 MRGPRX4 MIR200B CYP4A22 OR2M2 OR5V1 GSX1 GSDMD MIR34C RPUSD4 TRIM64B CNNM2 FFAR3 OR51B4 KRTAP2-3 TCF7L2 ART4 OR1F1 LYZL1
KRTAP2-2 RDH5 TNP2 RNF207 IFI27L2 RPS26 CAPNS2 UBAP2 ADM2 DPM3 OR52E8 KRTAP2-4 MYL12B OR56B4 FBXO3 ALG10 MIXL1 PPP1R2B OR2T33 AURKAIP1 PABPC3 USP38 MRPL51 OR51I1 SLC35A3
NANOGP8 GP1BB MRPL36 UQCRFS1P1 KLHL21 GUCA2A ATF6 OR52K1 KRTAP19-5 PMCH MIR107 NPM3 OR6A2 TAF7 IFI27L1 MSGN1 KRTAP10-4 KRTAP19-3 HOXD8 PAWR NFE2L2 KRTAP8-1 IQCF5 RPS6KB2 HSPB3
FEZ1 ABI2 PES1 DNPEP POU5F2 MIR30A MIR181C HOXC10 BUD13 PGAM1 UTS2R UBE2M NDST2 LSM12 OR6N1 NME3 CSH2 IQCF6 LRRC59 GPR45 SYT15B ZNF593 MRGPRG OR10A2 BAZ1A
EID2 TMED4 IFNA1 OR6F1 CITED4 D2HGDH RUMY1 TAS2R31 GSTM5 CALHM1 OR1F2P OR4D1 KRTAP15-1 SCIN OR1S1 TRIM49B APOA2 IFNA6 FHL2 OR9G4 ASH1L KRTAP5-5 GABPB1 KRT81 CETN1
OR4F6 KRTAP9-2 TSSK3 RIN1 PTX4 OR4C3 KRTAP10-5 ZG16B PGA4 MIR101-1 S100A1 KRTAP10-2 MIR127 THOC2 CSRP1 SPRR2D IFNA5 OXA1L GTF2A1 XRCC6 SIGMAR1 OR5B2 TFAP2E TRMT112 SYCE1
MANEAL RUMY4 MIR30C1 OR51D1 MIR24-2 OR5AS1 GNG3 RNF186 RUMY3 CPB2 MESP1 OR1S2 HINT1 OR2M5 RPS19 BIRC8 IFITM3 ALG10B PRR22 MDK LENEP MIR29C CXCL1 KRTAP2-1 HIF1A
AMTN ARF6 OR4D10 OR52N5 OR10C1 OR6N2 MRFAP1 MYL9 OR8H3 RPP38 TRIM43B MIR214 IGFL4 OR52B2 METRN DNAJB7 CH25H OR2T8 CD24 HDDC3 NUDT8 OR2T12 DPPA3 KRTAP12-3 SCN4B
GTSF1L KRTAP9-4 TRIM49 FAU LY6G6C GPS2 ESAM TRIM64 NPY2R DYRK3 FBXO11 OR2L2 ACKR5 AKNAD1 VAX1 USP40 OR51G2 TIAM1 IFNA17 GOLGA4 PCBP1 TNFRSF12A MIR615 OR10Z1 OR2L5
SSU72 EIF5AL1 OR10G4 MXRA8 TPRG1L ABCB6 KRTAP1-5 FZD2 HES3 KRTAP10-12 KRTAP4-7 SAAL1 LBX1 NPPB ADM DEFB136 KRTAP1-3 RNASE2 OR5M3 OR52N2 YBX1 PLA2G12A NANOG KRTAP4-5 ARHGDIA
HMGA1 SFN S1PR4 HES5 LCE3C ANP32E IFNA2 TMEM167B TAS2R45 DUSP5 PGK2 KTI12 OR52N4 SNTG2 CLDND2 RPL38 SSTR4 WFDC10B PGAM4 MIR367 RNASE10 OR4C46 COMTD1 OR5P2 TRIM64C
MRPS16 EID1 MSMP OR10A5 OR7E24 UTP3 OR5M8 OR52E6 TIGD2 PIGC OR5L2 OR8B12 KRTAP1-4 OR4S2 CEBPA KRTAP4-12 AMPD2 MIR20A PRLH FAR1 TXNDC2 FCGR1BP ZNHIT2 MYL6 KRTAP9-7
MIR302A OR10G8 ZNF248 LCE1B CHRM4 MIR200A DCAF8 PRM3 OR5AK2 NHLRC1 TAS2R14 OR52H1 OR10T2 CCL2 SEC31B MIR194-1 TRIM61 IFNA16 RNASE13 KRTAP10-8 SMARCC2 BMP8A OR10J1 CCIN SPRR1B
EIF4EBP2 OR5B3 CCDC85B CDK11B TCEAL5 OR52K2 OR2AG1 ZC4H2 KRTAP5-7 OR10G7 KRTAP4-1 HOXC12 GAS6 ZNF436 KCNA2 OR2AG2 ALG1 PLA2G4B IFNA8 CNOT2 CALML3 PAIP1 TRIM49D2 KRT32 LCE3D
APOA1 RNASE3 SPRY1 LCE3A STIM2 MIR137 PPP1R14B MYL12A COX6A2 NLRP9 OR5H2 SEC23A OR8U8 KRTAP4-6 RCC1 HBB KRTAP9-3 OR8H1 E2F5 PCGF1 RASD1 KBTBD13 SLC16A11 PHLDA3 KCNA10
HINT2 PGA5 KRTAP10-11 TAS2R19 MIR202 BSCL2 B3GALT4 ASPRV1 IL23A MCF2L MRGPRX2 MGAT4C OR56A5 OR8K1 EMX2OS TMEM109 FOXD3 INS KRTAP10-1 OR51B2 SNX18 OR52A5 HTR1A OR4P4 KRTAP10-10
OR5T2 ZBTB11 OR4E2 LGR4 SPRR2E OMP RIC8B MIR215 OR51S1 SLC39A10 AGER SYNPR IFITM2 GPR52 GATA3 VPREB1 IQCC LCE3B BHLHA15 OR10A6 OR5AK3P CYP4A11 SPRR2F OR5B12 ALG1L2
KRTAP12-2 OR2A25 CD96 KRTAP1-1 OR52D1 IFNA13 ZNF569 CLSTN3 MB WFDC10A PCDHA9 PEA15 PPP1R2P1 CD164L2 C2CD4B KCNJ11 DCXR GPR18 OR2AK2 OR1I1 OR6C3 OR6K6 MIR34A RUMY2 NEUROG3
MIR125A RPS25 TAS2R50 SNAPC5 MIR135A2 CDK4 OR5W2 SPAG8 NCAM1 NANOGP1 DDI2 LCE3E FANCF PCBP4 KRTAP19-1 MIR30E GPR146 VN1R5 BMP8B CXCL3 OR4B1 DHX9 TMED2 DEFB4B OR2M7
TSTD1 DUSP23 CRCT1 NNAT RPS26P11 PTF1A OR2L8 OR51F2 COX5B LCE1E TMEM147 KRTAP10-9 TSPYL6 WDR90 CCL7 RGS11 PABPC1 MED11 TAS2R20 CDKN1C PEX26 UQCRFS1 ID3 OR4A5 RAB3A
TRIM49C SPATA1 PTPRCAP RCSD1 OR5P3 NOBOX GSC2 OR5D14 VHL AGRP NKX2-4 U2AF1L4 BCL2 TAC4 OR52I2 PMCHL2 OR4C11 ARIH2 OR6K2 TPI1 SPRR1A XIAP OR56B1 OR4N5 MKRN2
RNU11 LCE1F TAS2R7 TSPYL1 CSHL1 STX5 DHCR24 RD3 SH3BGRL3 FAM167B LCE6A FSCN2 TM9SF2 FOXE3 TRIM43 GREM1 MIR147B MT3 BRWD1 ENO1 MIR16-1 CST6 GPR135 TSPAN1 OR52B4
KRTAP4-3 MIF
